Set: regulation of retinoic acid receptor signaling pathway
Species: Homo sapiens
Database: Harmonizome dataset GO Biological Process Annotations
Description: Any process that modulates the frequency, rate or extent of retinoic acid receptor signaling pathway activity. (Gene Ontology, GO_0048385)
Link: http://amigo.geneontology.org/amigo/term/GO:0048385
Set type: biological process
Association: gene-biological process associations from curated gene annotations
Measurement: association by literature curation

Genes (24):
- AKR1C3 (aldo-keto reductase family 1 member C3)
- ASXL1 (ASXL transcriptional regulator 1)
- CALR (calreticulin)
- CNOT1 (CCR4-NOT transcription complex subunit 1)
- CTBP2 (C-terminal binding protein 2)
- CYP26A1 (cytochrome P450 family 26 subfamily A member 1)
- CYP26B1 (cytochrome P450 family 26 subfamily B member 1)
- CYP26C1 (cytochrome P450 family 26 subfamily C member 1)
- DHRS3 (dehydrogenase/reductase 3)
- ESR1 (estrogen receptor 1)
- EZH2 (enhancer of zeste 2 polycomb repressive complex 2 subunit)
- NR2C1 (nuclear receptor subfamily 2 group C member 1)
- PRAME (PRAME nuclear receptor transcriptional regulator)
- PRAMEF1 (PRAME family member 1)
- PRAMEF15 (PRAME family member 15)
- PRAMEF16
- PRAMEF17 (PRAME family member 17)
- PRAMEF2 (PRAME family member 2)
- PRAMEF22 (PRAME family member 22)
- PRAMEF6 (PRAME family member 6)
- SNW1 (SNW domain containing 1)
- TGIF1 (TGFB induced factor homeobox 1)
- TRIM16 (tripartite motif containing 16)
- ZNF536 (zinc finger protein 536)
